Cplcp cuticle protein family (CPLCP)
Drosophila melanogaster, FlyBase gene groups

Identifier: FBgg0001183
Parent terms: subgroup of Cuticle protein families (CP)

Members (5):
Vajk2, Vajk1, Vajk3, Vajk4, CG13138
